Endothelial cell, Glomerulus
Mus musculus, CellMarker 2.0

Cell Ontology: CL:0000115
Papers: Single-Cell Transcriptome Profiling of the Kidney Glomerulus Identifies Key Cell Types and Reactions to Injury. Journal of the American Society of Nephrology : JASN 2020 (PMID 32651223)
Tissue: Glomerulus
Condition: normal

Marker genes (5):
- Kdr (kinase insert domain protein receptor): experiment (PMID 32651223)
- Emcn (endomucin): experiment (PMID 32651223)
- Tie1 (tyrosine kinase with immunoglobulin-like and EGF-like domains 1): experiment (PMID 32651223)
- Flt1 (FMS-like tyrosine kinase 1): experiment (PMID 32651223)
- Pecam1 (platelet/endothelial cell adhesion molecule 1): experiment (PMID 32651223)
